MFGE8 (Homo sapiens): relations recorded in MSigDB transcription factor motif sets

MFGE8 has its expression controlled by FOXO4; JUN; PITX2; SP1.